Organism: Homo sapiens
Source: Harmonizome dataset Biocarta Pathways
Set type: pathway
Association: protein-pathway associations from curated pathways
Measurement: association by literature curation

Genes (24):
- PSMA1 (proteasome 20S subunit alpha 1)
- PSMA2 (proteasome 20S subunit alpha 2)
- PSMA3 (proteasome 20S subunit alpha 3)
- PSMA4 (proteasome 20S subunit alpha 4)
- PSMA5 (proteasome 20S subunit alpha 5)
- PSMA6 (proteasome 20S subunit alpha 6)
- PSMA7 (proteasome 20S subunit alpha 7)
- PSMB1 (proteasome 20S subunit beta 1)
- PSMB2 (proteasome 20S subunit beta 2)
- PSMB3 (proteasome 20S subunit beta 3)
- PSMB4 (proteasome 20S subunit beta 4)
- PSMB5 (proteasome 20S subunit beta 5)
- PSMB6 (proteasome 20S subunit beta 6)
- PSMB7 (proteasome 20S subunit beta 7)
- PSMD11 (proteasome 26S subunit, non-ATPase 11)
- PSMD12 (proteasome 26S subunit, non-ATPase 12)
- PSMD14 (proteasome 26S subunit, non-ATPase 14)
- PSMD3 (proteasome 26S subunit, non-ATPase 3)
- PSMD4 (proteasome 26S subunit ubiquitin receptor, non-ATPase 4)
- RPN1 (ribophorin I)
- RPN2 (ribophorin II)
- UBA1 (ubiquitin like modifier activating enzyme 1)
- UBE2A (ubiquitin conjugating enzyme E2 A)
- UBE3A (ubiquitin protein ligase E3A)

Set: proteasome complex
A large multisubunit complex which catalyzes protein degradation, found in eukaryotes, archaea and some bacteria. In eukaryotes, this complex consists of the barrel shaped proteasome core complex and one or two associated proteins or complexes that act in regulating entry into or exit from the core. (Gene Ontology, GO_0000502)
